Organism: Mus musculus
Source: Gene Ontology annotations
Aspect: molecular function
Evidence codes: IBA biological aspect of ancestor; IDA direct assay; IEA electronic annotation; ISO sequence orthology; ISS sequence or structural similarity

Genes annotated directly (5):
- B3gnt7: enables, IEA
- B3gnt4: enables, IEA; ISS; IBA; ISO
- B3gnt8: enables, IDA PMID:18826941; IEA; ISO
- B3gnt3: enables, IEA; ISS; IBA; ISO
- B3gnt2: enables, IDA PMID:18826941; IEA; ISS; IBA; 1 more

Shown not to apply (1):
- B4gat1 (beta-1,4-glucuronyltransferase 1): enables, ISS

GO term: N-acetyllactosaminide beta-1,3-N-acetylglucosaminyltransferase activity
Catalysis of the reaction: a beta-D-galactosyl-(1->4)-N-acetyl-beta-D-glucosaminyl derivative + UDP-N-acetyl-alpha-D-glucosamine = an N-acetyl-beta-D-glucosaminyl-(1->3)-beta-D-galactosyl-(1->4)-N-acetyl-beta-D-glucosaminyl derivative + H+ + UDP.
Identifier: GO:0008532
Parent terms: is a acetylglucosaminyltransferase activity
